GO term: iron ion sequestering activity
Species: Bos taurus
Database: Gene Ontology annotations
Description: Binding to an iron ion to prevent it from interacting with other partners or to inhibit its localization to the area of the cell or complex where it is active.
Identifier: GO:0140315
Parent terms: is a metal ion sequestering activity
Aspect: molecular function
Evidence codes: IEA electronic annotation

Genes annotated directly (1):
- NAGLU (N-acetyl-alpha-glucosaminidase): enables, IEA
